# Biosynthesis of maresins

Organism: Rattus norvegicus
Source: Reactome, Enrichment Map gene sets
Note: members projected from human orthologs

Genes (11):
- Cyp3a9 (cytochrome P450, family 3, subfamily a, polypeptide 9)
- Ephx2 (epoxide hydrolase 2)
- Cyp2c66 (cytochrome P450, family 2, subfamily c, polypeptide 66)
- Cyp3a2 (cytochrome P450, family 3, subfamily a, polypeptide 2)
- Cyp2e1 (cytochrome P450, family 2, subfamily e, polypeptide 1)
- Cyp3a23-3a1 (cytochrome P450, family 3, subfamily a, polypeptide 23-polypeptide 1)
- Cyp2d4 (cytochrome P450, family 2, subfamily d, polypeptide 4)
- Cyp3a62 (cytochrome P450, family 3, subfamily a, polypeptide 62)
- Cyp3a18 (cytochrome P450, family 3, subfamily a, polypeptide 18)
- Cyp1a2 (cytochrome P450, family 1, subfamily a, polypeptide 2)
- Alox5 (arachidonate 5-lipoxygenase)

Identifier: R-RNO-9018682.1
